Organism: Homo sapiens
Source: GeneSigDB
Tissue: Leukemia
Study organism: Human
Platform: Illumina HumanWG 6 V1
Source paper: PMID 19749795, Table11

Genes (24):
OASL, IRF7, RSAD2, IFITM3, MT2A, SLC24A1, LAMP3, LY6E, IFIT2, USP18, IFI44L, CMPK2, IL1RN, IFIT1, MX1, TNFSF10, IFI27, IFITM1, ISG20, CXCL10, PARP12, TRIM22, IFI44, SP110

Signature: Leukemia_Ueno09_30genes_HighestUpRegulation1Day
Table 1. Thirty genes showing the highest upregulation at day 1 after PU.1 induction
